Organism: Homo sapiens
Source: Harmonizome dataset GO Biological Process Annotations
Set type: biological process
Association: gene-biological process associations from curated gene annotations
Measurement: association by literature curation

Genes (8):
PML, TNKS2, TERF1, POT1, ACD, PIF1, TINF2, TNKS

Set: regulation of telomere maintenance via telomerase
Any process that modulates the frequency, rate or extent of the addition of telomeric repeats by telomerase. (Gene Ontology, GO_0032210)
Link: http://amigo.geneontology.org/amigo/term/GO:0032210
